Organism: Caenorhabditis elegans
Source: WormEnrichr library RNAi Phenotypes WormBase 2018
Set type: genes associated with a phenotype

Genes (34):
rab-1, glp-1, rps-9, emc-1, lag-1, elo-5, emc-2, tat-2, rpb-3, tat-4, rab-7, tat-3, alh-6, asd-2, abtm-1, F53H1.4, C36B1.14, tat-5, emc-6, ama-1, rpl-5, lin-12, rpl-3, K09H9.7, rpb-6,
rps-7, unc-62, sur-7, perm-3, vbh-1, rpl-4, rpb-5, rps-2, dcr-1

Gene set: development variant WBPhenotype:0000518
